DUXA (double homeobox A)
Homo sapiens, ChEA3 tissue library, fibroblast

Content: genes co-expressed with the factor in samples of this tissue

Co-expressed genes (300):
KARS1P1, RP11-386I23.1, CIROZ, FOXD4L1, RP11-622A1.1, RSPH10B, ZNF552, ARL11, RSPH10B2, FUT6, RP1-253B10.1, RP11-265B8.5, PRR19, ABCC13, CTB-134H23.3, RP11-27I1.6, AMER2, LYL1, PAEP, SPATA6L, GGT6, NR1I3, C4BPB, CLEC7A, IYD,
MRPL35P3, ACSM2A, ANKRD36B, CFAP107, NLRP12, AGBL3, MSS51, ITGA2B, PLEKHD1, TMEM105, TCAM1P, LPO, TRPM6, KCNJ14, PDE6A, LILRA6, MDS2, PTPN7, CD300LG, PRELID3BP8, CTCFL, RP11-927P21.5, ITIH1, TCF23, CHP1,
OR4A14P, TRIM73, RUNX1T1, SERPINA10, NYAP2, BPIFA3, FAM47E, RP11-307A17.2, CFAP97D1, AC073333.1, NEIL1, SNTN, YWHAQP5, ZNF12, FPR1, SIDT1, IKZF3, RPS18P9, RP11-362F19.2, EIF5A2, RP11-290L7.5, SEC14L4, CYP2W1, TERB1, GABRA6,
RP1-274L7.4, UGT2B4, GP2, PAFAH2, CEACAM22P, LY9, RPSAP24, VWA5B1, HAMP, ATP6V0D2, RPL5P17, POTEC, RPL9P3, TRIM58, CR1, RP11-19G24.2, ANKK1, ZNF7, RP11-382D8.5, RP5-1000K24.2, EYS, TAS2R4, RASSF6, TMC8, ACADL,
CCDC200, ARGFXP2, CCDC150, SLC26A8, ATRX, CYB5R5, RP11-552E4.3, HRH4, LRRC37A16P, DIRAS2, CFAP221, ADGRG2, FCRL2, REDIC1, VWA8P1, AOAH, XRRA1, RP11-402K9.1, HSH2D, AC004813.1, OR11A1, TTYH1, PINLYP, MTCO1P25, NOS2P3,
AC110926.4, SULT2B1, DNAAF1, CTD-2026D20.3, TMEM150B, OPRD1, RP11-9D8.1, ABCA13, FAM3B, DPYSL2, TTC16, RP1L1, FCN1, TNFSF14, FAM153B, CATSPERB, C2orf81, TCERG1L, PRRG4, CTC-281F24.3, CHRM5, FRMPD3, RP3-449O17.1, ZG16, PSPN,
KLC3, COL28A1, CIBAR1, SLC30A2, FAM9C, MEFV, STMND1, LPAL2, SLC24A1, CCDC88B, ESR2, RP1-76C18.1, ALPK1, SLFN12L, CACNB4, PABPC1L2A, ZNF157, RP11-173G21.1, RP11-737O24.3, CYP4F62P, MAST1, CTD-3105H18.18, ZDHHC8BP, NIM1K, HTR3B,
CYP4F8, CYP46A1, DMGDH, DRC5, CLNK, MTND5P29, PLA2G2D, CARD14, DHDDS, SIGLEC8, ARHGAP15, RPL26P9, SLC14A2, XPNPEP3, TFAP2C, CLEC3A, RP11-536C10.3, MZB1, FBXW12, GRAMD2A, TNFRSF9, FANCD2OS, PRSS40A, ARHGAP42P5, DCDC1,
PDC, EEF1A1P36, FGGY, LILRA2, SIGLEC10, CLEC4M, AP002962.1, CABP4, AKR1B15, CTD-2501B8.1, RP11-480I12.9, MRO, RP11-484L7.2, NCMAP, MUC17, CD163, ZNF396, NBPF17P, TTC4, PYGM, EPS15P1, RP1-217P22.2, AC156455.2, SMC1B, POGLUT1,
AKR1D1, NOTCH4, SACK1F, WNT9B, VSTM1, POU5F1B, EPPIN, RNF125, OTUD6A, WBP2NL, GPR26, BICC1, AC067945.3, TMC2, CCDC30, DMBT1L1, STRC, SCART1, LARP4B, SMPD3, PRR27, RP3-454G6.2, SLC47A1, VENTXP4, HTN1,
CCL28, CATSPER2P1, MIOX, APOC1P1, RP11-551L14.4, CA6, LILRB5, ADH4, MTND4LP1, FAM227A, ANKRD16, CELA2A, RP11-85G20.2, POU2AF1, TLCD3B, AC007040.11, CYP1A2, CTSW, WDR93, HPSE, RP11-615I16.1, FCAR, DNAJB13, SLC47A2, RP11-231P20.2,
MYO1F, ATP10B, HSPE1P10, S100A5, PSG10P, LETM2, TMEM144, UNC13C, SCML4, CDC20B, TGM5, AC141586.5, SLIT1, TRA2A, PMCHL1, FAM221A, DNAH3, SLC13A5, ATP1A4, RP11-288E14.2, AGXT, TASL, CDH17, CFL1P1, TRAPPC2P2
